MED24 (Homo sapiens): relations recorded in curated interaction databases

MED24 interacts with ABCC9 (HPRD) [PMID 12189208]; ACAD11 (BioGRID) [PMID 24981860]; APP (BioGRID) [PMID 21832049]; AR (BioGRID) [PMID 19762545, 33640491]; ATG16L1 (BioGRID) [PMID 30196744]; B3GNT8 (BioGRID) [PMID 33961781]; BCAR1 (BioGRID) [PMID 33001583]; BRD2 (BioGRID) [PMID 30554943]; BRD3 (BioGRID) [PMID 30554943]; BRD4 (BioGRID) [PMID 16109376, 30554943, 32416067]; C9orf78 (BioGRID) [PMID 35241646]; CARMIL2 (BioGRID) [PMID 24981860]; CBX4 (HPRD) [PMID 15175163]; CCNC (IntAct/DIP/BioGRID/HPRD) [PMID 10024883, 15175163, 17404243, 19047373, 24981860, 26186194 and 2 more]; CCNH (IntAct) [PMID 33707221]; CCNT1 (HPRD) [PMID 16109376]; CCT2 (IntAct) [PMID 19047373]; CCT3 (IntAct) [PMID 19047373]; CCT4 (IntAct) [PMID 19047373]; CCT5 (IntAct) [PMID 19047373]; CCT6A (IntAct) [PMID 19047373]; CCT7 (IntAct/HPRD) [PMID 16109376, 19047373]; CCT8 (IntAct) [PMID 19047373]; CDK11B (HPRD) [PMID 15175163]; CDK19 (IntAct/BioGRID) [PMID 15175163, 19047373, 23602568, 24981860, 26186194, 26344197 and 3 more].
MED24 interacts with CDK7 (IntAct) [PMID 33707221]; CDK8 (IntAct/DIP/BioGRID/HPRD) [PMID 10024883, 10198638, 10882111, 11867769, 15175163, 19047373 and 11 more]; CDK9 (HPRD) [PMID 16109376]; CREBBP (HPRD) [PMID 12189208]; CTDP1 (BioGRID) [PMID 16239144]; DISC1 (IntAct) [PMID 31413325]; EMC2 (IntAct/BioGRID) [PMID 26496610]; EP300 (HPRD) [PMID 12189208]; EPAS1 (BioGRID) [PMID 23275444]; ERCC2 (IntAct) [PMID 33707221]; ERCC3 (IntAct) [PMID 33707221]; ESR1 (IntAct/BioGRID/HPRD) [PMID 9653119, 11867769, 31527615]; ESR2 (IntAct/BioGRID) [PMID 11867769, 21182203, 29509190]; FBP1 (BioGRID) [PMID 33961781]; FBXL19 (BioGRID) [PMID 33961781]; FBXW7 (BioGRID) [PMID 23322298, 25720964]; GCN1 (IntAct) [PMID 19047373]; GET1 (HPRD) [PMID 12189208]; GSK3B (IntAct/BioGRID) [PMID 21900206]; GTF2A1 (IntAct) [PMID 33707221]; GTF2A2 (IntAct) [PMID 33707221]; GTF2B (IntAct) [PMID 33707221]; GTF2E1 (IntAct) [PMID 33707221]; GTF2E2 (IntAct) [PMID 33707221]; GTF2F1 (IntAct) [PMID 33707221].
MED24 interacts with GTF2F2 (IntAct) [PMID 33707221]; GTF2H1 (IntAct) [PMID 33707221]; GTF2H2 (IntAct) [PMID 33707221]; GTF2H3 (IntAct) [PMID 33707221]; GTF2H4 (IntAct) [PMID 33707221]; GTF2H5 (IntAct) [PMID 33707221]; HNF4A (BioGRID) [PMID 12101254]; HNRNPD (BioGRID) [PMID 26318153]; KAT2A (IntAct) [PMID 18418385]; KIFAP3 (IntAct/BioGRID) [PMID 26496610]; KPNB1 (IntAct/BioGRID) [PMID 26496610]; LDHC (BioGRID) [PMID 33961781]; LMBR1L (BioGRID) [PMID 31073040]; LMO2 (IntAct/BioGRID) [PMID 28514442, 33961781]; MED1 (IntAct/DIP/BioGRID/HPRD) [PMID 9653119, 10024883, 12189208, 15175163, 15989967, 16109376 and 10 more]; MED10 (IntAct/DIP/BioGRID) [PMID 10882111, 14576168, 15175163, 15989967, 17404243, 24882805 and 4 more]; MED11 (IntAct/BioGRID/HPRD) [PMID 15175163, 22939629, 24882805, 24981860, 26344197, 33707221 and 2 more]; MED12 (IntAct/DIP/BioGRID/HPRD) [PMID 15175163, 16109376, 17404243, 18418385, 19047373, 20098423 and 5 more]; MED12L (BioGRID) [PMID 24981860, 33961781]; MED13 (IntAct/DIP/BioGRID/HPRD) [PMID 15175163, 18418385, 19047373, 20098423, 22939629, 24981860 and 3 more]; MED13L (IntAct/BioGRID) [PMID 15175163, 24981860, 33961781]; MED14 (IntAct/DIP/BioGRID/HPRD) [PMID 9989412, 10024883, 15175163, 16109376, 18418385, 19047373 and 8 more]; MED15 (IntAct/DIP/BioGRID/HPRD) [PMID 15175163, 20098423, 24882805, 24981860, 26344197, 33707221 and 1 more]; MED16 (IntAct/DIP/BioGRID/HPRD) [PMID 15175163, 18418385, 20098423, 22939629, 24882805, 24981860 and 3 more]; MED17 (IntAct/DIP/BioGRID/HPRD) [PMID 15175163, 16109376, 17404243, 18418385, 20098423, 22939629 and 6 more].
MED24 interacts with MED18 (IntAct/BioGRID/HPRD) [PMID 15175163, 20133760, 22939629, 24882805, 24981860, 26344197 and 4 more]; MED19 (IntAct/BioGRID/HPRD) [PMID 14576168, 15175163, 24882805, 24981860, 26186194, 26344197 and 4 more]; MED20 (IntAct/DIP/BioGRID/HPRD) [PMID 15175163, 17404243, 24882805, 24981860, 25281560, 26344197 and 3 more]; MED21 (IntAct/BioGRID/HPRD) [PMID 10024883, 15175163, 22939629, 24882805, 24981860, 28514442 and 3 more]; MED22 (IntAct/BioGRID/HPRD) [PMID 15175163, 22939629, 24882805, 24981860, 33707221, 33961781 and 1 more]; MED23 (IntAct/DIP/BioGRID/HPRD) [PMID 15175163, 18418385, 20098423, 24882805, 25281560, 26344197 and 2 more]; MED25 (IntAct/DIP/BioGRID/HPRD) [PMID 15175163, 20098423, 24882805, 25792360, 26344197, 33707221 and 2 more]; MED26 (IntAct/DIP/BioGRID/HPRD) [PMID 15175163, 17404243, 20098423, 24882805, 24981860, 33961781]; MED27 (IntAct/BioGRID) [PMID 15175163, 24882805, 24981860, 26344197, 33707221, 33961781 and 1 more]; MED28 (IntAct/BioGRID/HPRD) [PMID 15175163, 20133760, 24882805, 24981860, 33707221, 33961781 and 1 more]; MED29 (IntAct/BioGRID/HPRD) [PMID 15175163, 22939629, 24882805, 24981860, 26344197, 33707221 and 2 more]; MED30 (IntAct/BioGRID/HPRD) [PMID 15175163, 15989967, 24882805, 24981860, 33707221, 33961781]; MED31 (IntAct/BioGRID/HPRD) [PMID 15175163, 24882805, 24981860, 33707221, 33961781, 35271311]; MED4 (IntAct/BioGRID/HPRD) [PMID 15175163, 22939629, 24882805, 24981860, 25281560, 26344197 and 3 more]; MED6 (IntAct/BioGRID/HPRD) [PMID 10024883, 15175163, 24882805, 24981860, 26344197, 33707221 and 2 more]; MED7 (IntAct/BioGRID/HPRD) [PMID 15175163, 24882805, 24981860, 26186194, 28514442, 33707221 and 1 more]; MED8 (IntAct/BioGRID/HPRD) [PMID 15175163, 22939629, 24882805, 24981860, 26344197, 33707221 and 2 more]; MED9 (IntAct/BioGRID/HPRD) [PMID 14638676, 15175163, 24882805, 24981860, 33707221, 33961781 and 1 more]; MKI67 (IntAct/BioGRID) [PMID 26949251]; MMGT1 (IntAct/BioGRID) [PMID 26496610]; MNAT1 (IntAct) [PMID 33707221]; MYC (IntAct/BioGRID) [PMID 35140242]; NCOA1 (HPRD) [PMID 12189208]; NCOA6 (HPRD) [PMID 12189208]; NR1I3 (IntAct/BioGRID) [PMID 26186194, 28514442].
MED24 interacts with PARP1 (BioGRID) [PMID 16204234]; PLEKHA4 (BioGRID) [PMID 31091453]; POLR2A (IntAct) [PMID 33707221]; POLR2B (IntAct/BioGRID) [PMID 33707221, 35271311]; POLR2C (IntAct) [PMID 33707221]; POLR2D (IntAct) [PMID 33707221]; POLR2E (IntAct) [PMID 33707221]; POLR2F (IntAct) [PMID 33707221]; POLR2G (IntAct) [PMID 33707221]; POLR2H (IntAct) [PMID 33707221]; POLR2I (IntAct) [PMID 33707221]; POLR2J (IntAct) [PMID 33707221]; POLR2K (IntAct) [PMID 33707221]; POLR2L (IntAct) [PMID 33707221]; PPARA (BioGRID/HPRD) [PMID 9653119, 12189208]; PPARG (BioGRID/HPRD) [PMID 9653119]; PPARGC1A (HPRD) [PMID 12189208]; PPP4R1 (IntAct/BioGRID) [PMID 26496610]; PPP6R1 (BioGRID) [PMID 22939629]; PRKDC (IntAct) [PMID 19047373]; QKI (BioGRID) [PMID 20133760]; RAF1 (IntAct) [PMID 37045861]; RPAP2 (BioGRID) [PMID 17643375]; RPS6KA6 (IntAct/BioGRID) [PMID 21900206]; RXRA (BioGRID/HPRD) [PMID 9653119].
MED24 interacts with SERPINA3 (BioGRID) [PMID 33961781]; SERPINB4 (BioGRID) [PMID 33961781]; SMAD1 (IntAct/BioGRID) [PMID 12167862]; SMAD2 (IntAct/BioGRID) [PMID 12167862]; SMAD3 (BioGRID) [PMID 12167862]; SMAD5 (BioGRID) [PMID 27703004]; SMAD7 (BioGRID) [PMID 27703004]; SMAD9 (BioGRID) [PMID 27703004]; SREBF1 (BioGRID) [PMID 10235267, 11834832, 16799563]; STN1 (BioGRID) [PMID 20133760]; SUCO (IntAct/BioGRID) [PMID 26496610]; TACC2 (HPRD) [PMID 15175163]; TACSTD2 (BioGRID) [PMID 33961781]; TBP (IntAct) [PMID 33707221]; TCL1B (IntAct/BioGRID) [PMID 26186194, 28514442, 33961781]; TCP1 (IntAct) [PMID 19047373]; TFIP11 (BioGRID) [PMID 22939629]; TGS1 (HPRD) [PMID 12189208]; THRA (BioGRID) [PMID 8710870, 10198638, 11117530]; THRAP3 (IntAct) [PMID 9653119]; TNFSF11 (IntAct/BioGRID) [PMID 21900206]; TOP2B (BioGRID) [PMID 35271311]; TRIM67 (BioGRID) [PMID 36215168]; TRIP4 (BioGRID) [PMID 20133760]; TRRAP (IntAct/BioGRID) [PMID 18418385].
MED24 interacts with VDR (BioGRID) [PMID 10198638, 10235266]; XRCC3 (IntAct/BioGRID) [PMID 26496610]; ZC3H13 (BioGRID) [PMID 20133760]; ZWINT (IntAct/BioGRID) [PMID 26496610].
MED24 is in a complex with ACAD8 (CORUM) [PMID 10235267]; BRD4 (CORUM) [PMID 16109376]; CCNC (CORUM) [PMID 10024883, 10198638, 10882111, 11834832, 11867769, 15175163]; CCNT1 (CORUM) [PMID 16109376]; CDK19 (CORUM) [PMID 15175163]; CDK8 (CORUM) [PMID 10024883, 10198638, 10882111, 11834832, 11867769, 15175163]; CDK9 (CORUM) [PMID 16109376]; EP300 (CORUM) [PMID 11867769]; ESR1 (CORUM) [PMID 11867769, 11931763]; ESR2 (CORUM) [PMID 11867769]; KAT2A (CORUM) [PMID 11931763]; MED1 (IntAct/CORUM) [PMID 8710870, 9637681, 9989412, 10024883, 10198638, 10235266 and 11 more]; MED10 (IntAct/CORUM) [PMID 10198638, 10882111, 11867769, 14576168, 14681455, 15175163 and 1 more]; MED11 (IntAct/CORUM) [PMID 14576168, 14681455, 15175163, 35725906]; MED12 (CORUM) [PMID 8710870, 9637681, 10198638, 10235266, 10235267, 10882111 and 5 more]; MED13 (CORUM) [PMID 9637681, 10198638, 10235266, 10235267, 10882111, 11834832 and 4 more]; MED13L (CORUM) [PMID 14576168, 15175163]; MED14 (IntAct/CORUM) [PMID 8710870, 9637681, 9989412, 10024883, 10198638, 10235266 and 12 more]; MED15 (IntAct/CORUM) [PMID 10235267, 11834832, 14576168, 14681455, 15175162, 15175163 and 1 more]; MED16 (IntAct/CORUM) [PMID 8710870, 9637681, 10198638, 10235266, 10882111, 11867769 and 6 more]; MED17 (IntAct/CORUM) [PMID 8710870, 9637681, 9989412, 10198638, 10235266, 10235267 and 11 more]; MED18 (IntAct/CORUM) [PMID 14576168, 14681455, 15175162, 15175163, 35725906]; MED19 (IntAct/CORUM) [PMID 14576168, 14681455, 15175163, 35725906]; MED20 (IntAct/CORUM) [PMID 10882111, 11867769, 14576168, 14681455, 15175163, 35725906]; MED21 (IntAct/CORUM) [PMID 10024883, 10198638, 10882111, 11834832, 11867769, 14576168 and 3 more].
MED24 is in a complex with MED22 (IntAct/CORUM) [PMID 14576168, 14681455, 15175163, 35725906]; MED23 (IntAct/CORUM) [PMID 9637681, 9989412, 10235266, 10235267, 10377381, 11834832 and 7 more]; MED25 (IntAct/CORUM) [PMID 10235267, 11834832, 14576168, 14681455, 15175163, 35725906]; MED26 (IntAct/CORUM) [PMID 9637681, 9989412, 10235266, 10235267, 10377381, 11834832 and 4 more]; MED27 (IntAct/CORUM) [PMID 9989412, 10198638, 10377381, 10882111, 14576168, 14681455 and 2 more]; MED28 (IntAct/CORUM) [PMID 14681455, 15175163, 35725906]; MED29 (IntAct/CORUM) [PMID 14576168, 14681455, 15175163, 35725906]; MED30 (IntAct/CORUM) [PMID 14576168, 14681455, 15175163, 35725906]; MED31 (IntAct/CORUM) [PMID 10024883, 10198638, 10882111, 14576168, 14681455, 15175163 and 1 more]; MED4 (IntAct/CORUM) [PMID 9637681, 10198638, 10235266, 10235267, 14576168, 14681455 and 3 more]; MED6 (IntAct/CORUM) [PMID 9637681, 10024883, 10198638, 10235266, 10235267, 10882111 and 7 more]; MED7 (IntAct/CORUM) [PMID 9637681, 9989412, 10235266, 10235267, 10377381, 10882111 and 7 more]; MED8 (IntAct/CORUM) [PMID 10235267, 14576168, 14681455, 15175163, 35725906]; MED9 (IntAct/CORUM) [PMID 14681455, 15175163, 35725906]; NCOA1 (CORUM) [PMID 11867769]; OPA1 (CORUM) [PMID 14576168]; RXRB (CORUM) [PMID 9637681, 10235266]; THRA (CORUM) [PMID 8710870, 10198638]; THRAP3 (CORUM) [PMID 8710870, 10198638, 10882111]; TRRAP (CORUM) [PMID 11931763]; VDR (CORUM) [PMID 9637681, 10235266].